exo-alpha-(2->3)-sialidase activity (GO:0052794)
Mus musculus, miEAA, GO Annotations indirect mature

microRNAs (28):
- mmu-miR-1188-5p
- mmu-miR-1194
- mmu-miR-1839-5p
- mmu-miR-199a-3p
- mmu-miR-199b-3p
- mmu-miR-24-3p
- mmu-miR-297b-3p
- mmu-miR-298-5p
- mmu-miR-3102-5p
- mmu-miR-3106-5p
- mmu-miR-3108-5p
- mmu-miR-323-5p
- mmu-miR-3471
- mmu-miR-376c-3p
- mmu-miR-466a-3p
- mmu-miR-466d-3p
- mmu-miR-466e-3p
- mmu-miR-466n-3p
- mmu-miR-466q
- mmu-miR-467g
- mmu-miR-493-3p
- mmu-miR-546
- mmu-miR-666-3p
- mmu-miR-669f-3p
- mmu-miR-669m-3p
- mmu-miR-709
- mmu-miR-713
- mmu-miR-876-5p
